Transcription factor: Nelf-A (Negative elongation factor A)
Species: Drosophila melanogaster
Database: TransmiR v3, ChIP-seq

Level 1: binding at a predicted promoter (161):
dme-bantam, dme-mir-313, dme-mir-4984, dme-mir-190, dme-mir-184, dme-mir-375, dme-mir-1012, dme-mir-1015, dme-let-7, dme-mir-3641, dme-mir-92a, dme-mir-966, dme-mir-4946, dme-mir-4913, dme-mir-2283, dme-mir-2b-2, dme-mir-284, dme-mir-1013, dme-mir-1001, dme-mir-3643, dme-mir-1007, dme-mir-318, dme-mir-304, dme-mir-303, dme-mir-2492,
dme-mir-970, dme-mir-987, dme-mir-9c, dme-mir-988, dme-mir-307a, dme-mir-4987, dme-mir-9388, dme-mir-279, dme-mir-956, dme-mir-4965, dme-mir-276a, dme-mir-9377, dme-mir-986, dme-mir-996, dme-mir-4968, dme-mir-1004, dme-mir-1009, dme-mir-282, dme-mir-9378, dme-mir-4967, dme-mir-4959, dme-mir-2282, dme-mir-3645, dme-mir-4954, dme-mir-263a,
dme-mir-3644, dme-mir-9372, dme-mir-4971, dme-mir-305, dme-mir-306, dme-mir-4951, dme-mir-13b-1, dme-mir-4961, dme-mir-9375, dme-mir-995, dme-mir-4944, dme-mir-252, dme-mir-308, dme-mir-9380, dme-mir-997, dme-mir-9379, dme-mir-3642, dme-mir-4982, dme-mir-9a, dme-mir-2493, dme-mir-4949, dme-mir-4943, dme-mir-4958, dme-mir-281-1, dme-mir-9382,
dme-mir-4953, dme-mir-283, dme-mir-1006, dme-mir-4985, dme-mir-12, dme-mir-4981, dme-mir-9374, dme-mir-4980, dme-mir-281-2, dme-mir-9384, dme-mir-13a, dme-mir-4912, dme-mir-100, dme-mir-4969, dme-mir-280, dme-mir-4957, dme-mir-79, dme-mir-11, dme-mir-11182, dme-mir-10, dme-mir-9370, dme-mir-311, dme-mir-2a-1, dme-mir-4945, dme-mir-317,
dme-mir-2c, dme-mir-4940, dme-mir-4964, dme-mir-7, dme-mir-992, dme-mir-998, dme-mir-14, dme-mir-999, dme-mir-4978, dme-mir-980, dme-mir-991, dme-mir-965, dme-mir-967, dme-mir-4948, dme-mir-2a-2, dme-mir-9383, dme-mir-125, dme-mir-1005, dme-mir-34, dme-mir-312, dme-mir-278, dme-mir-2489, dme-mir-315, dme-mir-275, dme-mir-4910,
dme-mir-9371, dme-mir-2281, dme-mir-2500, dme-mir-1003, dme-mir-iab-4, dme-mir-982, dme-mir-277, dme-mir-4977, dme-mir-2491, dme-mir-4974, dme-mir-13b-2, dme-mir-2496, dme-mir-2494, dme-mir-2535b, dme-mir-33, dme-mir-2498, dme-mir-1016, dme-mir-4956, dme-mir-310, dme-mir-124, dme-mir-8, dme-mir-9b, dme-mir-iab-8, dme-mir-92b, dme-mir-4962,
dme-mir-4955, dme-mir-4941, dme-mir-2b-1, dme-mir-4975, dme-mir-994, dme-mir-4914, dme-mir-4983, dme-mir-1010, dme-mir-4972, dme-mir-4960, dme-mir-9373
